RPAP2
Homo sapiens, Harmonizome dataset Pathway Commons Protein-Protein Interactions

RNA polymerase II associated protein 2.  (NCBI Entrez Gene Database, 79871)

Link: http://www.ncbi.nlm.nih.gov/gene/79871
Set type: interacting protein
Association: protein-protein associations from low-throughput or high-throughput protein-protein interaction data
Measurement: association by data aggregation

Genes (199):
ACIN1, AFF4, AHCTF1, AMOTL1, ANAPC1, ANAPC2, ANAPC5, ARID1A, ARMCX3, ASCC3, ATXN2L, BAG2, BRCA1, CAD, CCNC, CCT5, CDC23, CDK19, CDK8, CHD9, CHTF18, CLNS1A, CMSS1, CPSF1, CPSF6,
DCD, DDB1, DDX20, DDX21, DDX31, DDX39B, DDX3X, DDX50, DDX52, DHX30, DHX40, DIAPH1, DNAJA1, DNALI1, DNM2, EEF1A1, EHBP1, EIF4A1, EIF4A2, ELL2, EPRS1, FAF1, FBL, FLNA, FLNB,
G3BP1, GCN1, GNL2, GPN1, GPN3, GTF3C3, H2AC19, HAT1, HCFC1, HDAC6, HELLS, HNRNPK, HNRNPL, HNRNPM, HNRNPU, HNRNPUL1, HSPA1L, HSPA9, HSPD1, IFRD2, INTS1, INTS3, INTS4, INTS7, IPO4,
ITCH, KANSL3, KHDRBS2, KHDRBS3, KPNA2, KPNA4, KRI1, LMNA, LRCH2, LUC7L3, MED1, MED10, MED11, MED12, MED13, MED13L, MED14, MED15, MED16, MED17, MED18, MED19, MED20, MED21, MED22,
MED23, MED24, MED25, MED26, MED27, MED28, MED29, MED30, MED31, MED4, MED6, MED7, MED8, MED9, MRPL45, MYBBP1A, NEDD4, NELFE, NOC4L, NOL6, NOL8, NOLC1, NONO, NOP56, NOP58,
NPM1, NUDT21, NUFIP2, NUMA1, NUP188, NUP214, NUP62, P3H1, P4HB, PDRG1, PIH1D1, PNN, POLR2A, POLR2B, POLR2C, POLR2D, POLR2E, POLR2F, POLR2G, POLR2H, POLR2I, POLR2J, POLR2L, POLR3A, POLR3B,
POLR3E, PPIG, PPP1CA, PRP4K, PRPF31, PRPF8, PTBP1, RANGAP1, RAPGEF2, RBM39, RECQL5, RFC4, RNPS1, RPAP3, RPS3A, RSL1D1, RUVBL1, RUVBL2, RXRG, SMARCC1, SMC4, SMN2, SNRPD1, SRSF3, SRSF7,
TARDBP, TCOF1, TCP1, THRAP3, TMA16, TMPO, TOPBP1, TTN, U2SURP, UBC, UBR5, UBTF, UIMC1, URI1, USP10, UTP18, UXT, WBP2, WDR36, YBX1, YTHDF1, ZBTB9, ZCCHC10, ZNF281
